Organism: Homo sapiens
Source: Enrichr library Elsevier Pathway Collection
Set type: genes taking part in a curated pathway
Resource: http://www.transgene.ru/disease-pathways/

Genes (25):
- ATF4 (activating transcription factor 4)
- ATF6 (activating transcription factor 6)
- BAX (BCL2 associated X, apoptosis regulator)
- BBC3 (BCL2 binding component 3)
- BCL2 (BCL2 apoptosis regulator)
- CASP12 (caspase 12 (gene/pseudogene))
- CASP3 (caspase 3)
- CASP4 (caspase 4)
- CASP8 (caspase 8)
- CASP9 (caspase 9)
- CXCL8 (C-X-C motif chemokine ligand 8)
- CYCS (cytochrome c, somatic)
- DDIT3 (DNA damage inducible transcript 3)
- EIF2AK3 (eukaryotic translation initiation factor 2 alpha kinase 3)
- EIF2S1 (eukaryotic translation initiation factor 2 subunit alpha)
- ERN1 (endoplasmic reticulum to nucleus signaling 1)
- FOS (Fos proto-oncogene, AP-1 transcription factor subunit)
- IL6 (interleukin 6)
- JUN (Jun proto-oncogene, AP-1 transcription factor subunit)
- MAP2K7 (mitogen-activated protein kinase kinase 7)
- MAP3K5 (mitogen-activated protein kinase kinase kinase 5)
- MAPK8 (mitogen-activated protein kinase 8)
- TRAF2 (TNF receptor associated factor 2)
- VEGFA (vascular endothelial growth factor A)
- XBP1 (X-box binding protein 1)

Set: ER Stress in Macular Degeneration
